# relapsing-remitting multiple sclerosis

Organism: Homo sapiens
Source: Harmonizome dataset DISEASES Text-mining Gene-Disease Association Evidence Scores
Set type: disease
Association: gene-disease associations from automated text-mining of biomedical literature
Measurement: association by text-mining

A multiple sclerosis that is characterized by relapse (attacks of symptom flare-ups) followed by remission (periods of recovery). Symptoms may vary from mild to severe, and relapses and remissions may last for days or months. More than 80 percent of people who have MS begin with relapsing-remitting cycles. (Human Disease Ontology, DOID_2378)

Genes (127):
- IFNB1 (interferon beta 1)
- CD52 (CD52 molecule)
- CD4 (CD4 molecule)
- S1PR1 (sphingosine-1-phosphate receptor 1)
- MBP (myelin basic protein)
- MBTPS1 (membrane bound transcription factor peptidase, site 1)
- MOG (myelin oligodendrocyte glycoprotein)
- ITGA4 (integrin subunit alpha 4)
- GHR (growth hormone receptor)
- FOXP3 (forkhead box P3)
- MX1 (MX dynamin like GTPase 1)
- AQP4 (aquaporin 4)
- CMPK2 (cytidine/uridine monophosphate kinase 2)
- IL7R (interleukin 7 receptor)
- IL10 (interleukin 10)
- RGCC (regulator of cell cycle)
- IGHM (immunoglobulin heavy constant mu)
- OLA1 (Obg like ATPase 1)
- AGL (amylo-alpha-1,6-glucosidase and 4-alpha-glucanotransferase)
- XCR1 (X-C motif chemokine receptor 1)
- PELO (pelota mRNA surveillance and ribosome rescue factor)
- RRN3 (RNA polymerase I transcription factor RRN3)
- BDNF (brain derived neurotrophic factor)
- CNTN1 (contactin 1)
- SCEL (sciellin)
- CEMIP2 (cell migration inducing hyaluronidase 2)
- ZFHX4 (zinc finger homeobox 4)
- MTR (5-methyltetrahydrofolate-homocysteine methyltransferase)
- TBX21 (T-box transcription factor 21)
- CLIP1 (CAP-Gly domain containing linker protein 1)
- NKRF (NFKB repressing factor)
- CXCR3 (C-X-C motif chemokine receptor 3)
- LILRB4 (leukocyte immunoglobulin like receptor B4)
- IGBP1 (immunoglobulin binding protein 1)
- TPST1 (tyrosylprotein sulfotransferase 1)
- ICAM1 (intercellular adhesion molecule 1)
- HLA-G (major histocompatibility complex, class I, G)
- ZFAT (zinc finger and AT-hook domain containing)
- CD40 (CD40 molecule)
- CXCL13 (C-X-C motif chemokine ligand 13)
- MMP9 (matrix metallopeptidase 9)
- IFNE (interferon epsilon)
- IFNA1 (interferon alpha 1)
- CD80 (CD80 molecule)
- S1PR3 (sphingosine-1-phosphate receptor 3)
- TNF (tumor necrosis factor)
- CXCL10 (C-X-C motif chemokine ligand 10)
- QPRT (quinolinate phosphoribosyltransferase)
- STAT1 (signal transducer and activator of transcription 1)
- TRAPPC10 (trafficking protein particle complex subunit 10)
- ICAM3 (intercellular adhesion molecule 3)
- SLC25A37 (solute carrier family 25 member 37)
- IL2RA (interleukin 2 receptor subunit alpha)
- RORC (RAR related orphan receptor C)
- CLDN11 (claudin 11)
- MIR17 (microRNA 17)
- RPL3 (ribosomal protein L3)
- IL1B (interleukin 1 beta)
- IL17A (interleukin 17A)
- FCMR (Fc mu receptor)
- CD40LG (CD40 ligand)
- TIMP1 (TIMP metallopeptidase inhibitor 1)
- CCR1 (C-C motif chemokine receptor 1)
- CCL2 (C-C motif chemokine ligand 2)
- LRPPRC (leucine rich pentatricopeptide repeat containing)
- KLRB1 (killer cell lectin like receptor B1)
- IL17F (interleukin 17F)
- APOD (apolipoprotein D)
- TTK (TTK protein kinase)
- POLR1D (RNA polymerase I and III subunit D)
- FFAR2 (free fatty acid receptor 2)
- KLK6 (kallikrein related peptidase 6)
- COPA (coat protein complex I subunit alpha)
- SEPTIN1 (septin 1)
- TNFSF13B (TNF superfamily member 13b)
- S1PR5 (sphingosine-1-phosphate receptor 5)
- SPP1 (secreted phosphoprotein 1)
- IL2 (interleukin 2)
- NEFH (neurofilament heavy chain)
- IL27 (interleukin 27)
- TRAF2 (TNF receptor associated factor 2)
- TREM2 (triggering receptor expressed on myeloid cells 2)
- IL22 (interleukin 22)
- FASLG (Fas ligand)
- MIRLET7D (microRNA let-7d)
- CD276 (CD276 molecule)
- IKBKE (inhibitor of nuclear factor kappa B kinase subunit epsilon)
- MS4A1 (membrane spanning 4-domains A1)
- CXCL11 (C-X-C motif chemokine ligand 11)
- AJAP1 (adherens junctions associated protein 1)
- CREM (cAMP responsive element modulator)
- SOCS3 (suppressor of cytokine signaling 3)
- NPAT (nuclear protein, coactivator of histone transcription)
- GDF6 (growth differentiation factor 6)
- CD86 (CD86 molecule)
- CXCR5 (C-X-C motif chemokine receptor 5)
- ALB (albumin)
- CCL3 (C-C motif chemokine ligand 3)
- SEMA4D (semaphorin 4D)
- CXCL12 (C-X-C motif chemokine ligand 12)
- CD1C (CD1c molecule)
- GRIA3 (glutamate ionotropic receptor AMPA type subunit 3)
- LTB (lymphotoxin beta)
- NOG (noggin)
- HLA-B (major histocompatibility complex, class I, B)
- CAVIN1 (caveolae associated protein 1)
- STARD13 (StAR related lipid transfer domain containing 13)
- CXCR1 (C-X-C motif chemokine receptor 1)
- NOS2 (nitric oxide synthase 2)
- NGDN (neuroguidin)
- SLC1A5 (solute carrier family 1 member 5)
- LINGO1 (leucine rich repeat and Ig domain containing 1)
- HINT1 (histidine triad nucleotide binding protein 1)
- FADD (Fas associated via death domain)
- CD3E (CD3 epsilon subunit of T-cell receptor complex)
- DRD5 (dopamine receptor D5)
- CD19 (CD19 molecule)
- VCAM1 (vascular cell adhesion molecule 1)
- S1PR2 (sphingosine-1-phosphate receptor 2)
- CD69 (CD69 molecule)
- LEP (leptin)
- IRF1 (interferon regulatory factor 1)
- CX3CR1 (C-X3-C motif chemokine receptor 1)
- CCL4 (C-C motif chemokine ligand 4)
- ADAR (adenosine deaminase RNA specific)
- CRYAB (crystallin alpha B)
- NPTXR (neuronal pentraxin receptor)
